histone H3K9 demethylase activity
Aspergillus nidulans FGSC A4, Gene Ontology annotations

Catalysis of the removal of a methyl group from a modified lysine residue at position 9 of the histone H3 protein.

Identifier: GO:0032454
Synonyms: histone demethylase activity (H3-K9 specific); histone H3-K49 demethylase activity; histone H3-methyl-lysine-9 demethylase activity
Parent terms: is a histone H3 demethylase activity
Child terms with annotated genes: histone H3K9me/H3K9me2 demethylase activity (1); histone H3K9me2/H3K9me3 demethylase activity (1)
Aspect: molecular function
Evidence codes: IBA biological aspect of ancestor; IEA electronic annotation

Genes annotated directly (1):
- ANIA_01060 (protein kdmA): enables, IBA; IEA

Further genes annotated to more specific terms (1):
- aof2 (putative lysine-specific histone demethylase Aof2)
